GO term: chloroplast fission
Species: Arabidopsis thaliana
Database: Gene Ontology annotations
Description: The division of a chloroplast within a cell to form two or more separate chloroplast compartments. This division occurs independently of mitosis.
Identifier: GO:0010020
Synonyms: chloroplast division
Parent terms: is a chloroplast organization; is a plastid fission
Aspect: biological process
Evidence codes: IBA biological aspect of ancestor; IDA direct assay; IEA electronic annotation; IGI genetic interaction; IMP mutant phenotype

Genes annotated directly (24):
- ADT2 (arogenate dehydratase 2): involved in, IMP PMID:30252596
- ARC3 (GTP binding protein): acts upstream of or within, IMP PMID:17304239 | involved in, IMP PMID:15356321; IBA
- ARC5 (P-loop containing nucleoside triphosphate hydrolases superfamily protein): acts upstream of or within, IMP PMID:10417716 | involved in, IMP PMID:32005784
- ARC6 (Chaperone DnaJ-domain superfamily protein): acts upstream of or within, IMP PMID:12897262 | involved in, IMP PMID:28248291; IBA
- AT3G29185 (glutamate NMDA receptor subunit epsilon-1, putative (DUF3598)): involved in, IBA
- CRL (crumpled leaf): acts upstream of or within, IMP PMID:22014227 | involved in, IBA
- FtsHi1 (FtsH extracellular protease family): acts upstream of or within, IMP PMID:22900897 | involved in, IMP PMID:10417716; IMP PMID:16668963
- FTSZ1-1 (homolog of bacterial cytokinesis Z-ring protein FTSZ 1-1): acts upstream of or within, IMP PMID:9836740 | involved in, IBA
- FTSZ2-1 (Tubulin/FtsZ family protein): acts upstream of or within, IMP PMID:9836740 | involved in, IMP PMID:19995726; IBA; IEA
- FTSZ2-2 (Tubulin/FtsZ family protein): involved in, IMP PMID:19995726; IBA; IEA
- KASI (3-ketoacyl-acyl carrier protein synthase I): acts upstream of or within, IMP PMID:21081696
- MCD1 (multiple chloroplast division site 1): acts upstream of or within, IMP PMID:19135368; IMP PMID:29967285 | involved in, IEA; IBA
- MIND (septum site-determining protein (MIND)): acts upstream of or within, IMP PMID:10417716; IMP PMID:11800381 | involved in, IMP PMID:18204083
- MINE1 (homologue of bacterial MinE 1): acts upstream of or within, IMP PMID:11743109 | involved in, IMP PMID:18204083; IMP PMID:26500667; IBA
- MSL2 (MSCS-like 2): acts upstream of or within, IGI with MSL3 PMID:21810996 | involved in, IEA
- MSL3 (MSCS-like 3): acts upstream of or within, IGI with MSL2 PMID:21810996 | involved in, IEA
- MURE (ALBINO OR PALE-GREEN 13): acts upstream of or within, IMP PMID:18036201
- PARC6 (plastid division protein): acts upstream of or within, IMP PMID:19564892 | involved in, IDA PMID:26527658; IMP PMID:28984364; IBA
- PDV1 (plastid division1): acts upstream of or within, IMP PMID:16998069 | involved in, IMP PMID:32005784; IEA; IBA
- PDV2 (plastid division2): involved in, IMP PMID:27988788; IMP PMID:28248291; IMP PMID:32005784; IEA; 1 more
- SULA (NAD(P)-binding Rossmann-fold superfamily protein): acts upstream of or within, IMP PMID:15208387
- YLMG1-1 (YGGT family protein): acts upstream of or within, IMP PMID:20359373 | involved in, IBA
- YLMG1-2 (YGGT family protein): involved in, IBA
- YLMG2 (YGGT family protein): involved in, IBA
